Organism: Homo sapiens
Source: miEAA, NPInter mature

microRNAs (1):
- hsa-miR-106a-3p

microRNA set: PCAT1
